positive regulation of protein catabolic process
Arabidopsis thaliana, Gene Ontology annotations

Any process that activates or increases the frequency, rate or extent of the chemical reactions and pathways resulting in the breakdown of a protein by the destruction of the native, active configuration, with or without the hydrolysis of peptide bonds.

Identifier: GO:0045732
Synonyms: positive regulation of cellular protein breakdown; positive regulation of cellular protein catabolic process; positive regulation of cellular protein catabolism; positive regulation of cellular protein degradation; positive regulation of protein breakdown; positive regulation of protein catabolism
Parent terms: is a positive regulation of catabolic process; is a regulation of protein catabolic process; is a positive regulation of protein metabolic process
Regulates: positively regulates protein catabolic process
Child terms with annotated genes: positive regulation of proteasomal protein catabolic process (16); positive regulation of ubiquitin-dependent protein catabolic process (21)
Aspect: biological process
Evidence codes: IDA direct assay; IMP mutant phenotype

Genes annotated directly (5):
- AtCDC48B (ATPase, AAA-type, CDC48 protein): acts upstream of or within, IDA PMID:23027663
- SAMBA (valine-tRNA ligase): acts upstream of or within, IMP PMID:22869741
- GRF6: acts upstream of or within, IMP PMID:28344081
- AT1G68660 (Ribosomal protein L12/ ATP-dependent Clp protease adaptor protein ClpS family protein): acts upstream of or within, IDA PMID:29401302
- CSN5B (COP9-signalosome 5B): acts upstream of or within, IMP PMID:23424245

Further genes annotated to more specific terms (24):
AT1G55830 AT1G60995 AT3G03160 AT3G07190 AT3G17780 AT3G20450 AT3G54130 AT4G17410 AT5G01960 AT5G17190 AT5G18650 AT5G27945 AT5G41560 AT5G48660 CCS52A2 CDC20.1 CDC20.2 CDC20.3 CDC20.4 CDC20.5 DET1 FZR2 FZR3 RKP
